Organism: Homo sapiens
Source: Harmonizome dataset HMDB Metabolites of Enzymes
Set type: metabolite
Association: protein-metabolite associations by manual literature curation
Measurement: association by literature curation

Genes (3):
- ADRA1A (adrenoceptor alpha 1A)
- ADRB1 (adrenoceptor beta 1)
- ADRB2 (adrenoceptor beta 2)

Set: Bevantolol
A propanolamine that is 3-aminopropane-1,2-diol in which the hydrogen of the primary hydroxy group is substituted by 3-methylphenyl and one of the hydrogens attached to the nitrogen is substituted by 2-(3,4-dimethoxyphenyl)ethyl. A beta1 adrenoceptor antagonist, it has been shown to be as effective as other beta-blockers for the treatment of angina pectoris and hypertension. (Chemical Entities of Biological Interest Ontology, CHEBI_238698)
Link: http://www.hmdb.ca/metabolites/HMDB15409
